Gene set: cellular response to hydrostatic pressure
Species: Homo sapiens
Database: Harmonizome dataset GO Biological Process Annotations 2025
Description: Any process that results in a change in state or activity of a cell (in terms of movement, secretion, enzyme production, gene expression, etc.) as a result of a hydrostatic pressure stimulus. Hydrostatic pressure is the force acting on an object in a system where the fluid is at rest (as opposed to moving). The weight of the fluid above the object creates pressure on it. (Gene Ontology, GO_0071464)
Link: http://amigo.geneontology.org/amigo/term/GO:0071464
Set type: biological process
Association: gene-biological process associations from curated gene annotations
Measurement: association by literature curation

Genes (2):
- PIK3CA (phosphatidylinositol-4,5-bisphosphate 3-kinase catalytic subunit alpha)
- PRKD2 (protein kinase D2)
